SPIN1
Homo sapiens, Enrichr library BioPlex 2017

Set type: proteins that physically interact with the named protein or belong to its complex
Resource: http://bioplex.hms.harvard.edu/

Genes (10):
SPIN2B, YRDC, CGGBP1, PAX3, ZNF324B, ZGPAT, TOPORS, SCNM1, SF3A3, SPINDOC
